Organism: Homo sapiens
Source: miEAA, miRTarBase mature

microRNAs (35):
- hsa-miR-6804-3p
- hsa-miR-370-3p
- hsa-miR-1301-3p
- hsa-miR-103a-3p
- hsa-miR-215-5p
- hsa-miR-203b-5p
- hsa-miR-8063
- hsa-miR-485-3p
- hsa-miR-484
- hsa-miR-545-3p
- hsa-miR-136-5p
- hsa-miR-192-5p
- hsa-miR-218-5p
- hsa-miR-3130-3p
- hsa-miR-500a-3p
- hsa-miR-553
- hsa-miR-140-5p
- hsa-miR-127-5p
- hsa-miR-32-5p
- hsa-miR-1468-3p
- hsa-miR-26a-5p
- hsa-miR-107
- hsa-miR-6882-3p
- hsa-miR-5047
- hsa-miR-548p
- hsa-miR-6893-3p
- hsa-miR-335-5p
- hsa-miR-539-3p
- hsa-miR-4662a-5p
- hsa-miR-432-5p
- hsa-miR-615-3p
- hsa-miR-6718-5p
- hsa-miR-7156-3p
- hsa-miR-3119
- hsa-miR-4460

microRNA set: DST
